extracellular exosome (part 4 of 6)
Homo sapiens, Gene Ontology annotations

A vesicle that is released into the extracellular region by fusion of the limiting endosomal membrane of a multivesicular body with the plasma membrane. Extracellular exosomes, also simply called exosomes, have a diameter of about 40-100 nm.

Identifier: GO:0070062
Synonyms: exosome; extracellular vesicular exosome
Parent terms: is a extracellular vesicle
Aspect: cellular component
Evidence codes: HDA high-throughput direct assay; IBA biological aspect of ancestor; IDA direct assay; IEA electronic annotation; IPI physical interaction; ISS sequence or structural similarity; TAS traceable author statement

Genes annotated directly, continued:
- UPK1A: located in, HDA (part of urine) PMID:19056867
- SCN10A: located in, HDA (part of urine) PMID:19056867
- GABRB2: located in, HDA (part of urine) PMID:19056867
- ASAH2: located in, IDA PMID:24798654
- IL18BP: located in, HDA PMID:23533145
- EFEMP2: located in, HDA (part of parotid gland) PMID:19199708; HDA PMID:23533145
- HSPA6: located in, HDA (part of parotid gland) PMID:19199708
- ENO3: located in, HDA PMID:23533145
- CLU: located in, HDA (part of urine) PMID:19056867; HDA (part of parotid gland) PMID:19199708; HDA PMID:23533145
- PTGDS: located in, HDA PMID:23533145
- GOLGA4 (golgin A4): located in, HDA (part of neural stem cell) PMID:18570454
- ADGRV1: located in, HDA (part of urine) PMID:19056867
- TPM4: located in, HDA (part of basophil cell of pars distalis of adenohypophysis) PMID:20458337
- SLIT2 (slit guidance ligand 2): located in, HDA (part of urine) PMID:19056867
- ITIH2: located in, HDA PMID:20458337; HDA (part of basophil cell of pars distalis of adenohypophysis) PMID:20458337; HDA PMID:23533145
- GPX4: located in, HDA (part of urine) PMID:19056867
- MYH11: located in, HDA PMID:23533145
- GARS1: located in, ISS; IEA
- MIRLET7C: located in, IDA (produced by macrophage) PMID:31926946
- HLA-DRB1: located in, HDA (produced by B cell) PMID:12519789; HDA (part of parotid gland) PMID:19199708; HDA (part of basophil cell of pars distalis of adenohypophysis) PMID:20458337
- POTEE: located in, HDA PMID:23533145
- PTGR1: located in, HDA (part of urine) PMID:19056867
- SFT2D2 (SFT2 domain containing 2): located in, HDA (part of urine) PMID:19056867
- VWF: located in, HDA (part of urine) PMID:19056867
- CA4: located in, IDA (part of urine) PMID:15326289; HDA (part of urine) PMID:19056867; HDA (part of basophil cell of pars distalis of adenohypophysis) PMID:20458337; HDA PMID:23533145
- SSR4: located in, HDA (part of basophil cell of pars distalis of adenohypophysis) PMID:20458337
- IGKV3-11: located in, HDA PMID:23533145
- TMBIM1: located in, HDA (part of urine) PMID:19056867; HDA PMID:23533145
- IQGAP1: located in, HDA (part of urine) PMID:19056867; HDA (part of parotid gland) PMID:19199708; HDA PMID:20458337; HDA (part of basophil cell of pars distalis of adenohypophysis) PMID:20458337; 1 more
- GALNT4: located in, HDA (part of parotid gland) PMID:19199708
- GPX3 (glutathione peroxidase 3): located in, HDA (part of parotid gland) PMID:19199708; HDA PMID:23533145
- ADAMTS3: located in, HDA (part of parotid gland) PMID:19199708
- AIF1L (allograft inflammatory factor 1 like): located in, HDA (part of urine) PMID:19056867
- KRT84 (keratin 84): located in, HDA PMID:23533145
- KRT79: located in, HDA (part of parotid gland) PMID:19199708; HDA PMID:23533145
- HBS1L: located in, HDA (part of urine) PMID:19056867
- NACA: located in, HDA (part of basophil cell of pars distalis of adenohypophysis) PMID:20458337
- CHMP1B: located in, HDA (part of urine) PMID:19056867; HDA (part of basophil cell of pars distalis of adenohypophysis) PMID:20458337; HDA PMID:23533145
- KRT1: located in, HDA (produced by intestinal epithelial cell) PMID:11487543; HDA (part of parotid gland) PMID:19199708; HDA PMID:23533145
- PRCP: located in, HDA (part of urine) PMID:19056867; HDA PMID:23533145
- LY75: located in, HDA (part of basophil cell of pars distalis of adenohypophysis) PMID:20458337
- ALDOB: located in, HDA PMID:23533145
- DSC1: located in, HDA PMID:23533145
- SRSF7 (serine and arginine rich splicing factor 7): located in, HDA (part of neural stem cell) PMID:18570454
- CDKL1: located in, HDA (part of neural stem cell) PMID:18570454
- SLC20A2 (solute carrier family 20 member 2): located in, HDA (part of parotid gland) PMID:19199708
- EIF3I: located in, HDA (part of basophil cell of pars distalis of adenohypophysis) PMID:20458337
- SLC25A1: located in, HDA (part of urine) PMID:19056867
- UBA52: located in, HDA PMID:23533145
- CYSTM1: located in, HDA (part of urine) PMID:19056867
- SLC5A9: located in, HDA (part of urine) PMID:19056867
- GDPD3: located in, HDA (part of urine) PMID:19056867; HDA PMID:23533145
- GK: located in, HDA (part of urine) PMID:19056867
- GSTA2: located in, HDA PMID:23533145; TAS
- AEBP1: located in, HDA (part of parotid gland) PMID:19199708
- MFGE8: located in, HDA (part of urine) PMID:19056867; HDA (part of parotid gland) PMID:19199708; HDA (part of basophil cell of pars distalis of adenohypophysis) PMID:20458337; HDA (part of trabecular meshwork cell) PMID:21362503
- VASN (vasorin): located in, HDA (part of urine) PMID:19056867; IDA (part of urine) PMID:21082674; HDA PMID:23533145
- RARS1: located in, HDA (part of urine) PMID:19056867
- NAA50: located in, HDA (part of urine) PMID:19056867
- PKD1L3: located in, HDA (part of urine) PMID:19056867
- MDH2: located in, HDA (part of urine) PMID:19056867; HDA (part of basophil cell of pars distalis of adenohypophysis) PMID:20458337; HDA PMID:23533145
- H2BC9: located in, HDA PMID:20458337; HDA (part of basophil cell of pars distalis of adenohypophysis) PMID:20458337
- PALS2: located in, HDA (part of basophil cell of pars distalis of adenohypophysis) PMID:20458337
- GAPDH: located in, HDA (produced by intestinal epithelial cell) PMID:11487543; HDA (produced by B cell) PMID:12519789; HDA (part of urine) PMID:19056867; HDA (part of parotid gland) PMID:19199708; 4 more
- ATP6AP2 (ATPase H+ transporting accessory protein 2): located in, HDA (part of urine) PMID:19056867; HDA (part of parotid gland) PMID:19199708; HDA PMID:23533145
- ALDH1A1: located in, HDA (part of urine) PMID:19056867; HDA (part of parotid gland) PMID:19199708; HDA PMID:23533145
- ISLR: located in, HDA PMID:23533145
- SCN11A: located in, HDA (part of urine) PMID:19056867
- B4GALT3: located in, HDA (part of parotid gland) PMID:19199708
- IGKV1-39: located in, HDA (part of parotid gland) PMID:19199708; HDA PMID:23533145
- TRIP10: located in, HDA (part of urine) PMID:19056867
- ATP6AP1: located in, HDA (part of urine) PMID:19056867
- PPP1R7: located in, HDA (part of urine) PMID:19056867; HDA PMID:23533145
- ECE1: located in, HDA (part of urine) PMID:19056867
- ARSB (arylsulfatase B): located in, HDA PMID:23533145
- MUC7: located in, HDA (part of parotid gland) PMID:19199708
- SERINC2: located in, HDA (part of urine) PMID:19056867
- APPL1: located in, HDA (part of neural stem cell) PMID:18570454; HDA (part of urine) PMID:19056867
- OSCAR: located in, HDA PMID:23533145
- TIMP1: located in, HDA PMID:23533145
- DYNC1H1 (dynein cytoplasmic 1 heavy chain 1): located in, HDA (part of urine) PMID:19056867; HDA (part of parotid gland) PMID:19199708; HDA (part of basophil cell of pars distalis of adenohypophysis) PMID:20458337; HDA (part of trabecular meshwork cell) PMID:21362503; 1 more
- C1RL: located in, HDA PMID:23533145
- RPL30: located in, HDA (part of basophil cell of pars distalis of adenohypophysis) PMID:20458337
- GP2 (glycoprotein 2): located in, HDA PMID:23533145
- TBC1D21: located in, HDA (part of urine) PMID:19056867
- MIR34A: located in, IDA (produced by macrophage) PMID:31926946
- RALB: located in, HDA PMID:23533145
- CEL: located in, HDA PMID:23533145
- COL6A1: located in, HDA (part of urine) PMID:19056867; HDA (part of parotid gland) PMID:19199708; HDA PMID:23533145
- CTNNB1: located in, HDA (part of parotid gland) PMID:19199708
- RRAS2: located in, HDA (part of urine) PMID:19056867
- CHMP3 (charged multivesicular body protein 3): located in, HDA (part of urine) PMID:19056867
- BAX: located in, HDA (part of basophil cell of pars distalis of adenohypophysis) PMID:20458337
- GSTA5: located in, HDA PMID:23533145
- FREM2: located in, HDA PMID:23533145
- KRT13: located in, HDA (part of parotid gland) PMID:19199708; IDA (part of urine) PMID:21557262; HDA PMID:23533145
- MOB1B: located in, HDA (part of basophil cell of pars distalis of adenohypophysis) PMID:20458337
- HSP90B1: located in, HDA (part of parotid gland) PMID:19199708; HDA PMID:20458337; HDA (part of basophil cell of pars distalis of adenohypophysis) PMID:20458337
- GALM: located in, HDA (part of urine) PMID:19056867
- PCBP3 (poly(rC) binding protein 3): located in, HDA PMID:23533145
- CDHR2: located in, HDA (part of urine) PMID:19056867; HDA PMID:23533145
- MYO5C: located in, HDA PMID:23533145
- NAGK (N-acetylglucosamine kinase): located in, HDA (part of urine) PMID:19056867
- PPP2R1B: located in, HDA PMID:23533145
- PCBD1: located in, HDA (part of urine) PMID:19056867; HDA PMID:23533145
- NAPB: located in, HDA PMID:23533145
- RUVBL2: located in, HDA (part of basophil cell of pars distalis of adenohypophysis) PMID:20458337
- CD37: located in, HDA (part of basophil cell of pars distalis of adenohypophysis) PMID:20458337
- RAB27A: located in, HDA (part of urine) PMID:19056867; HDA PMID:23533145
- ZNF486: located in, HDA (part of urine) PMID:19056867
- ATP6V0A1: located in, HDA (part of urine) PMID:19056867; HDA PMID:23533145
- WFDC2: located in, HDA PMID:23533145
- APOB: located in, HDA PMID:23533145
- HNRNPM: located in, HDA PMID:23533145
- EHD4: located in, HDA (part of urine) PMID:19056867; HDA (part of basophil cell of pars distalis of adenohypophysis) PMID:20458337; HDA PMID:23533145
- SUB1: located in, HDA (part of basophil cell of pars distalis of adenohypophysis) PMID:20458337
- RPS3: located in, HDA (part of basophil cell of pars distalis of adenohypophysis) PMID:20458337
- EPHB1: located in, HDA PMID:20458337; HDA (part of basophil cell of pars distalis of adenohypophysis) PMID:20458337
- PZP (PZP alpha-2-macroglobulin like): located in, HDA (part of trabecular meshwork cell) PMID:21362503; HDA PMID:23533145
- SCGB3A1: located in, HDA (part of parotid gland) PMID:19199708
- GNAQ (G protein subunit alpha q): located in, HDA (part of urine) PMID:19056867; HDA (part of parotid gland) PMID:19199708; HDA PMID:23533145
- QPRT: located in, HDA PMID:23533145
- SLC7A5: located in, HDA PMID:20458337; HDA (part of basophil cell of pars distalis of adenohypophysis) PMID:20458337
- GPA33: located in, HDA (produced by intestinal epithelial cell) PMID:11487543
- CALR: located in, HDA (part of parotid gland) PMID:19199708
- MIR671: located in, IDA (produced by macrophage) PMID:31926946
- KRT6A: located in, HDA (part of parotid gland) PMID:19199708; HDA PMID:23533145
- PRKCA: located in, HDA (part of urine) PMID:19056867
- SH3BP4: located in, HDA (part of urine) PMID:19056867
- ACSL4: located in, HDA (part of urine) PMID:19056867; HDA (part of basophil cell of pars distalis of adenohypophysis) PMID:20458337
- CARD11: located in, HDA (part of neural stem cell) PMID:18570454
- MSN (moesin): located in, HDA (produced by B cell) PMID:12519789; HDA (part of urine) PMID:19056867; HDA (part of parotid gland) PMID:19199708; HDA (part of basophil cell of pars distalis of adenohypophysis) PMID:20458337; 2 more
- CFHR3: located in, HDA PMID:23533145
- ITIH1: located in, HDA PMID:23533145
- EIF2S1: located in, HDA PMID:20458337; HDA (part of basophil cell of pars distalis of adenohypophysis) PMID:20458337
- CTSC (cathepsin C): located in, HDA (part of urine) PMID:19056867; HDA (part of parotid gland) PMID:19199708; HDA PMID:23533145
- PSMA6: located in, HDA (part of basophil cell of pars distalis of adenohypophysis) PMID:20458337
- IGHV3-23: located in, HDA (part of parotid gland) PMID:19199708
- MIR7975: located in, IDA (produced by macrophage) PMID:31926946
- DUSP26: located in, HDA (part of urine) PMID:19056867
- IGHG1: located in, HDA PMID:23533145
- DAAM2: located in, HDA (part of neural stem cell) PMID:18570454
- SDCBP2: located in, HDA (part of urine) PMID:19056867; HDA PMID:23533145
- SPEN: located in, HDA (part of urine) PMID:19056867
- CHMP2B: located in, HDA (part of urine) PMID:19056867; HDA PMID:23533145
- LRP2: located in, HDA (part of urine) PMID:19056867; HDA PMID:23533145
- AMN: located in, HDA (part of urine) PMID:19056867
- EIF4E: located in, HDA PMID:20458337; HDA (part of basophil cell of pars distalis of adenohypophysis) PMID:20458337
- MGAT5: located in, HDA PMID:23533145
- IGLV1-51: located in, HDA PMID:23533145
- PECAM1: located in, HDA (part of basophil cell of pars distalis of adenohypophysis) PMID:20458337
- SCGB1A1: located in, HDA PMID:23533145
- TTYH3: located in, HDA (part of urine) PMID:19056867; HDA PMID:23533145
- KRT78: located in, HDA (part of parotid gland) PMID:19199708
- RAP2B: located in, IDA (part of erythrocyte) PMID:16540189; HDA (part of urine) PMID:19056867; HDA (part of basophil cell of pars distalis of adenohypophysis) PMID:20458337
- RAB34: located in, HDA (part of urine) PMID:19056867
- HGD (homogentisate 1,2-dioxygenase): located in, HDA (part of urine) PMID:19056867; HDA PMID:23533145
- SLC15A2: located in, HDA (part of urine) PMID:19056867; HDA (part of parotid gland) PMID:19199708
- ST3GAL6: located in, HDA (part of parotid gland) PMID:19199708; HDA PMID:23533145
- CSK: located in, HDA (part of urine) PMID:19056867
- GP1BA: located in, HDA PMID:23533145
- PARD6B: located in, HDA (part of urine) PMID:19056867
- FOLH1: located in, HDA PMID:23533145
- HNRNPL (heterogeneous nuclear ribonucleoprotein L): located in, HDA (part of urine) PMID:19056867
- NECTIN2: located in, HDA PMID:23533145
- PHGDH: located in, HDA (part of urine) PMID:19056867; HDA (part of parotid gland) PMID:19199708; HDA (part of basophil cell of pars distalis of adenohypophysis) PMID:20458337; HDA PMID:23533145
- PRELP: located in, HDA (part of parotid gland) PMID:19199708
- ENO1: located in, HDA (produced by intestinal epithelial cell) PMID:11487543; HDA (produced by B cell) PMID:12519789; HDA (part of parotid gland) PMID:19199708; HDA (part of basophil cell of pars distalis of adenohypophysis) PMID:20458337; 2 more
- RPS28: located in, HDA (part of basophil cell of pars distalis of adenohypophysis) PMID:20458337
- EEF1A1: located in, HDA (produced by B cell) PMID:12519789; HDA (part of urine) PMID:19056867; HDA (part of parotid gland) PMID:19199708; HDA (part of basophil cell of pars distalis of adenohypophysis) PMID:20458337
- RAB17: located in, HDA (part of urine) PMID:19056867
- AMY1B: located in, HDA (part of parotid gland) PMID:19199708; HDA PMID:23533145
- NSUN2: located in, IDA PMID:28341602
- COTL1: located in, HDA (part of urine) PMID:19056867; HDA (part of basophil cell of pars distalis of adenohypophysis) PMID:20458337; HDA PMID:23533145
- PRG2: located in, HDA PMID:23533145
- ATP6V1A: located in, HDA (part of urine) PMID:19056867; HDA (part of parotid gland) PMID:19199708; HDA (part of basophil cell of pars distalis of adenohypophysis) PMID:20458337; HDA PMID:23533145
- DBNL: located in, HDA (part of urine) PMID:19056867
- ARF6 (ARF GTPase 6): located in, HDA (part of basophil cell of pars distalis of adenohypophysis) PMID:20458337; HDA PMID:23533145
- GNB2 (G protein subunit beta 2): located in, HDA (part of parotid gland) PMID:19199708; HDA PMID:20458337; HDA (part of basophil cell of pars distalis of adenohypophysis) PMID:20458337; HDA PMID:23533145
- PSMC5: located in, HDA (part of urine) PMID:19056867
- ICAM3: located in, HDA PMID:20458337; HDA (part of basophil cell of pars distalis of adenohypophysis) PMID:20458337
- SERPINB8: located in, HDA PMID:23533145
- PPP2CA: located in, HDA (part of basophil cell of pars distalis of adenohypophysis) PMID:20458337
- ZMPSTE24: located in, HDA (part of urine) PMID:19056867
- PAICS: located in, HDA (part of basophil cell of pars distalis of adenohypophysis) PMID:20458337; HDA PMID:23533145
- PRKACB: located in, HDA PMID:23533145
- PYGB: located in, HDA PMID:23533145
- ASL: located in, HDA (part of urine) PMID:19056867
- NPC2: located in, HDA PMID:23533145
- PLAA: located in, IDA (part of placenta) PMID:17076679
- PPP1CB: located in, HDA (part of parotid gland) PMID:19199708
- MYO1D (myosin ID): located in, HDA (part of urine) PMID:19056867; HDA (part of parotid gland) PMID:19199708; HDA PMID:23533145
- PFAS: located in, HDA (part of basophil cell of pars distalis of adenohypophysis) PMID:20458337
- IGHG2 (immunoglobulin heavy constant gamma 2 (G2m marker)): located in, HDA PMID:23533145
- ENPEP: located in, HDA (part of urine) PMID:19056867; HDA PMID:23533145
- KRT16: located in, HDA (part of parotid gland) PMID:19199708
- USP14 (ubiquitin specific peptidase 14): located in, HDA PMID:23533145
- MYO1B: located in, HDA (part of urine) PMID:19056867; HDA (part of parotid gland) PMID:19199708
- NPHS1: located in, HDA (part of urine) PMID:19056867
- ATP1B1: located in, HDA (part of basophil cell of pars distalis of adenohypophysis) PMID:20458337; HDA PMID:23533145
- TPRG1L: located in, HDA (part of parotid gland) PMID:19199708
- ATRN: located in, HDA (part of urine) PMID:19056867; HDA PMID:23533145
- MYO5A: located in, HDA PMID:23533145
- LYN: located in, HDA PMID:23533145
- PILRA (paired immunoglobin like type 2 receptor alpha): located in, HDA (part of basophil cell of pars distalis of adenohypophysis) PMID:20458337
- MIR29B1: located in, IDA (part of pericardial fluid) PMID:28159509
- RIMS2: located in, HDA (part of neural stem cell) PMID:18570454
- ZG16B: located in, HDA (part of urine) PMID:19056867; HDA (part of parotid gland) PMID:19199708; HDA PMID:23533145
- ITM2B: located in, HDA (part of urine) PMID:19056867; HDA (part of parotid gland) PMID:19199708; HDA PMID:23533145
- CPNE8: located in, HDA (part of basophil cell of pars distalis of adenohypophysis) PMID:20458337; HDA PMID:23533145
- RAB25: located in, HDA (part of urine) PMID:19056867
- BLVRB: located in, HDA (part of urine) PMID:19056867
- SRPRA: located in, HDA (part of parotid gland) PMID:19199708
- CAPZA1: located in, HDA (part of urine) PMID:19056867; HDA (part of basophil cell of pars distalis of adenohypophysis) PMID:20458337; HDA PMID:23533145
- UGGT1: located in, HDA (part of parotid gland) PMID:19199708
- RAB35: located in, HDA (part of urine) PMID:19056867; HDA (part of basophil cell of pars distalis of adenohypophysis) PMID:20458337
- MVB12B: located in, HDA (part of urine) PMID:19056867
- MIR223: located in, IDA (produced by macrophage) PMID:31926946
- ABCC1: located in, HDA (part of basophil cell of pars distalis of adenohypophysis) PMID:20458337
- VDAC3: located in, HDA (part of urine) PMID:19056867
- H2AC18: located in, HDA (part of parotid gland) PMID:19199708; HDA PMID:20458337; HDA (part of basophil cell of pars distalis of adenohypophysis) PMID:20458337; HDA PMID:23533145
- THSD4: located in, HDA (part of parotid gland) PMID:19199708
- RPS4X: located in, HDA (part of basophil cell of pars distalis of adenohypophysis) PMID:20458337
- SLC22A5: located in, HDA (part of urine) PMID:19056867
- PLEC: located in, HDA (part of parotid gland) PMID:19199708
- CBR1: located in, HDA (part of urine) PMID:19056867; HDA (part of parotid gland) PMID:19199708; HDA PMID:23533145
- EZR: located in, HDA PMID:20458337; HDA (part of basophil cell of pars distalis of adenohypophysis) PMID:20458337; HDA PMID:23533145
- MIR4484: located in, IDA (produced by macrophage) PMID:31926946
- CYFIP2: located in, HDA (part of urine) PMID:19056867; HDA (part of basophil cell of pars distalis of adenohypophysis) PMID:20458337; HDA PMID:23533145
- ARSF: located in, HDA (part of urine) PMID:19056867
- TOM1L2 (target of myb1 like 2 membrane trafficking protein): located in, HDA (part of urine) PMID:19056867; HDA PMID:23533145
- PLXNB2: located in, HDA (part of basophil cell of pars distalis of adenohypophysis) PMID:20458337
- PCBP2: located in, HDA PMID:23533145
- PFN2: located in, HDA (part of urine) PMID:19056867
- PRSS8: located in, HDA (part of urine) PMID:19056867; HDA (part of parotid gland) PMID:19199708; HDA PMID:23533145
- MAN2B2 (mannosidase alpha class 2B member 2): located in, HDA PMID:23533145
- KRT10: located in, HDA (produced by intestinal epithelial cell) PMID:11487543; HDA (part of parotid gland) PMID:19199708; HDA PMID:23533145
- CMBL: located in, HDA (part of urine) PMID:19056867
- ADAM10: located in, HDA (part of basophil cell of pars distalis of adenohypophysis) PMID:20458337
- TKFC: located in, HDA (part of urine) PMID:19056867; HDA PMID:23533145
- PAM: located in, HDA (part of parotid gland) PMID:19199708; HDA PMID:23533145
- EGF: located in, HDA (part of urine) PMID:19056867; IDA (part of urine) PMID:21082674; HDA PMID:23533145
- YWHAQ: located in, HDA (part of urine) PMID:19056867; HDA (part of parotid gland) PMID:19199708; HDA (part of basophil cell of pars distalis of adenohypophysis) PMID:20458337
- CC2D1A: located in, HDA (part of urine) PMID:19056867; HDA PMID:23533145
- CFAP20: located in, HDA (part of urine) PMID:19056867
- HSPA12A: located in, HDA (part of urine) PMID:19056867
- ARPC5: located in, HDA (part of urine) PMID:19056867; HDA (part of basophil cell of pars distalis of adenohypophysis) PMID:20458337
- SH3BGRL3: located in, HDA (part of urine) PMID:19056867; HDA PMID:23533145
- ICAM1: located in, HDA (part of urine) PMID:19056867; HDA PMID:20458337; HDA (part of basophil cell of pars distalis of adenohypophysis) PMID:20458337; IDA (part of trophoblast cell) PMID:21276792
- ACY3: located in, HDA (part of urine) PMID:19056867
- SIAE: located in, HDA (part of urine) PMID:19056867; HDA PMID:23533145
- FCN2: located in, HDA (part of urine) PMID:19056867
- ACTN1: located in, HDA (part of urine) PMID:19056867; HDA (part of parotid gland) PMID:19199708; HDA (part of trabecular meshwork cell) PMID:21362503; HDA PMID:23533145
- GALNT3: located in, HDA (part of neural stem cell) PMID:18570454
- AP4M1 (adaptor related protein complex 4 subunit mu 1): located in, HDA (part of urine) PMID:19056867
- IGF2R: located in, HDA (part of urine) PMID:19056867; HDA PMID:23533145
- F11: located in, HDA (part of urine) PMID:19056867
- ASAH1: located in, HDA (part of urine) PMID:19056867; HDA PMID:23533145
- CORO1A: located in, HDA (part of basophil cell of pars distalis of adenohypophysis) PMID:20458337; HDA PMID:23533145
- AHSA1: located in, HDA (part of urine) PMID:19056867
- SERPINA3 (serpin family A member 3): located in, HDA (part of urine) PMID:19056867; HDA PMID:23533145
- ARHGEF12: located in, HDA (part of urine) PMID:19056867
- ITGB7: located in, HDA PMID:20458337; HDA (part of basophil cell of pars distalis of adenohypophysis) PMID:20458337
- GNG12 (G protein subunit gamma 12): located in, HDA (part of urine) PMID:19056867; HDA PMID:23533145
- HPGD: located in, HDA (part of urine) PMID:19056867
- SDC1: located in, HDA (part of urine) PMID:19056867
- CLRN3: located in, HDA (part of urine) PMID:19056867
- ACTR3B: located in, HDA PMID:23533145
- OLA1: located in, HDA (part of urine) PMID:19056867; HDA (part of basophil cell of pars distalis of adenohypophysis) PMID:20458337
- LGALS7: located in, HDA (part of parotid gland) PMID:19199708
- GPR155: located in, HDA (part of urine) PMID:19056867
- ARSA: located in, HDA PMID:23533145
- LAMB2 (laminin subunit beta 2): located in, HDA (part of parotid gland) PMID:19199708; HDA PMID:23533145
- RPL12: located in, HDA (part of basophil cell of pars distalis of adenohypophysis) PMID:20458337
- RNASET2: located in, HDA PMID:23533145
- FBP2: located in, HDA (part of urine) PMID:19056867
- GPRASP3 (G protein-coupled receptor associated sorting protein family member 3): located in, HDA (part of urine) PMID:19056867
- SRC: located in, HDA (part of urine) PMID:19056867; HDA (part of basophil cell of pars distalis of adenohypophysis) PMID:20458337
- SLAMF1: located in, HDA (part of basophil cell of pars distalis of adenohypophysis) PMID:20458337
- SEMA5A: located in, HDA PMID:23533145
- GPD1: located in, HDA (part of urine) PMID:19056867
- PGK2: located in, HDA PMID:23533145
- TUBB4A: located in, HDA PMID:23533145
- ACTN2: located in, HDA PMID:23533145
- AKR1B1: located in, HDA (part of urine) PMID:19056867; HDA (part of basophil cell of pars distalis of adenohypophysis) PMID:20458337; HDA PMID:23533145
- GC: located in, HDA PMID:23533145
- AHCY: located in, HDA (part of urine) PMID:19056867; HDA (part of basophil cell of pars distalis of adenohypophysis) PMID:20458337; HDA PMID:23533145
- CYP2J2: located in, HDA (part of neural stem cell) PMID:18570454
- CXCR4: located in, HDA (part of basophil cell of pars distalis of adenohypophysis) PMID:20458337
- MON2: located in, HDA PMID:23533145
- PRNP: located in, HDA (part of urine) PMID:19056867
- EIF3E: located in, HDA (part of basophil cell of pars distalis of adenohypophysis) PMID:20458337
- ATP6V0D1: located in, HDA (part of urine) PMID:19056867; HDA (part of parotid gland) PMID:19199708; HDA PMID:23533145
- PLA2G2A: located in, HDA PMID:23533145
- TGFBR3: located in, HDA (part of urine) PMID:19056867; HDA (part of parotid gland) PMID:19199708
- ABHD14B: located in, HDA (part of urine) PMID:19056867; HDA (part of parotid gland) PMID:19199708; HDA PMID:23533145
- DPYSL2: located in, HDA (part of basophil cell of pars distalis of adenohypophysis) PMID:20458337
- RPL26L1: located in, HDA (part of basophil cell of pars distalis of adenohypophysis) PMID:20458337
- LTA4H: located in, HDA (part of urine) PMID:19056867; HDA PMID:23533145
- ESD: located in, HDA (part of urine) PMID:19056867; HDA (part of parotid gland) PMID:19199708; HDA PMID:23533145
- TIAM2 (TIAM Rac1 associated GEF 2): located in, HDA (part of urine) PMID:19056867
- SLC12A9: located in, HDA (part of urine) PMID:19056867
- KRT73: located in, HDA (part of parotid gland) PMID:19199708; HDA PMID:23533145
- VPS13D: located in, HDA (part of urine) PMID:19056867
- GCNT3: located in, HDA (part of parotid gland) PMID:19199708
- PDXK: located in, HDA (part of urine) PMID:19056867
- SLC22A6: located in, HDA (part of urine) PMID:19056867
- PMP2: located in, HDA PMID:23533145
- TMED9: located in, HDA (part of basophil cell of pars distalis of adenohypophysis) PMID:20458337
- FOLR1 (folate receptor alpha): located in, HDA (part of parotid gland) PMID:19199708; HDA PMID:23533145
- RAB8B: located in, HDA (part of urine) PMID:19056867; HDA (part of basophil cell of pars distalis of adenohypophysis) PMID:20458337
- SHROOM2: located in, HDA (part of urine) PMID:19056867
- PRR27: located in, HDA (part of parotid gland) PMID:19199708
- PCMT1: located in, HDA PMID:23533145
- ARHGEF18: located in, HDA (part of neural stem cell) PMID:18570454
- TMEM98: located in, IDA PMID:25946230
- ARRDC1: located in, HDA (part of urine) PMID:19056867; HDA PMID:23533145
- GSTM2: located in, HDA (part of urine) PMID:19056867; HDA PMID:23533145
- C5: located in, HDA (part of urine) PMID:19056867; HDA PMID:23533145
- SLC1A5 (solute carrier family 1 member 5): located in, HDA (part of basophil cell of pars distalis of adenohypophysis) PMID:20458337
- SLCO4C1: located in, HDA (part of urine) PMID:19056867
- ASS1 (argininosuccinate synthase 1): located in, HDA (part of urine) PMID:19056867; HDA PMID:23533145
- ANXA2P2: located in, HDA PMID:23533145; IEA
- PRPH: located in, HDA PMID:23533145
- CSRP1: located in, HDA (part of urine) PMID:19056867
- RNASE2: located in, HDA PMID:23533145
- CAD: located in, HDA (part of basophil cell of pars distalis of adenohypophysis) PMID:20458337
- CPSF1: located in, IDA (produced by macrophage) PMID:31926946
- AQP1: located in, IDA (part of urine) PMID:15326289; HDA (part of urine) PMID:19056867; HDA PMID:23533145; IEA
- MOGS: located in, HDA (part of urine) PMID:19056867; HDA (part of parotid gland) PMID:19199708
- XPNPEP1: located in, HDA PMID:23533145
- TNFSF13: located in, HDA (part of parotid gland) PMID:19199708
- BASP1: located in, HDA (part of urine) PMID:19056867; HDA PMID:23533145
- ACAT1: located in, HDA (part of urine) PMID:19056867; HDA PMID:23533145
- COL18A1: located in, HDA (part of urine) PMID:19056867; HDA (part of parotid gland) PMID:19199708; HDA PMID:23533145
- ARPC5L: located in, HDA (part of urine) PMID:19056867; HDA (part of basophil cell of pars distalis of adenohypophysis) PMID:20458337
- SLC2A5: located in, HDA (part of urine) PMID:19056867; HDA PMID:23533145
- DRC9: located in, HDA (part of urine) PMID:19056867
- CAB39: located in, HDA (part of urine) PMID:19056867; HDA (part of parotid gland) PMID:19199708; HDA PMID:23533145
- CRABP2: located in, HDA (part of urine) PMID:19056867
- RHEB (Ras homolog, mTORC1 binding): located in, HDA (part of urine) PMID:19056867; HDA (part of basophil cell of pars distalis of adenohypophysis) PMID:20458337
- RAB1A: located in, HDA (part of basophil cell of pars distalis of adenohypophysis) PMID:20458337
- VTA1: located in, HDA (part of urine) PMID:19056867; HDA (part of parotid gland) PMID:19199708; HDA PMID:23533145
- SUSD2 (sushi domain containing 2): located in, HDA (part of urine) PMID:19056867; HDA PMID:23533145
- HLA-B: located in, HDA (produced by B cell) PMID:12519789; HDA (part of urine) PMID:19056867; HDA (part of parotid gland) PMID:19199708; HDA (part of basophil cell of pars distalis of adenohypophysis) PMID:20458337
- ANGPTL2 (angiopoietin like 2): located in, HDA (part of urine) PMID:19056867; HDA PMID:23533145
- B4GAT1: located in, HDA PMID:23533145
- ITGA2B: located in, IDA (part of blood) PMID:15908444
- KRT6B (keratin 6B): located in, HDA (part of parotid gland) PMID:19199708
- SFRP1: located in, HDA (part of parotid gland) PMID:19199708
- MIR125B1: located in, IDA (produced by macrophage) PMID:31926946
- KRT74: located in, HDA PMID:23533145
- DNAJA2 (DnaJ heat shock protein family (Hsp40) member A2): located in, HDA (part of urine) PMID:19056867
- CR1: located in, HDA (part of urine) PMID:19056867; HDA PMID:23533145
- RARRES1: located in, HDA (part of parotid gland) PMID:19199708
- LAMP1: located in, HDA (part of urine) PMID:19056867; HDA PMID:23533145
- CEACAM5: located in, HDA (part of urine) PMID:19056867; HDA PMID:23533145
- CROCC: located in, HDA (part of urine) PMID:19056867
- GPRC5D: is active in, IBA
- CTSD: located in, HDA (part of urine) PMID:19056867; HDA PMID:23533145
- ALDH3B1: located in, HDA (part of urine) PMID:19056867
- CD55: located in, HDA (part of parotid gland) PMID:19199708; HDA (part of basophil cell of pars distalis of adenohypophysis) PMID:20458337; HDA PMID:23533145
- PSAT1: located in, HDA (part of urine) PMID:19056867; HDA (part of basophil cell of pars distalis of adenohypophysis) PMID:20458337
